GO term: mitochondrial translational elongation
Species: Rattus norvegicus
Database: Gene Ontology annotations
Description: The successive addition of amino acid residues to a nascent polypeptide chain during protein biosynthesis in a mitochondrion.
Identifier: GO:0070125
Synonyms: mitochondrial translation elongation
Parent terms: is a translational elongation; part of mitochondrial translation
Child terms with annotated genes: rescue of stalled mitochondrial ribosome (3)
Aspect: biological process
Evidence codes: IBA biological aspect of ancestor; IEA electronic annotation; ISO sequence orthology; ISS sequence or structural similarity

Genes annotated directly (4):
- Gfm1 (G elongation factor, mitochondrial 1): involved in, ISS; IBA; IEA; ISO
- Mrpl44 (mitochondrial ribosomal protein L44): involved in, ISO
- Tsfm (Ts translation elongation factor, mitochondrial): involved in, ISS; IBA; ISO
- Tufm (Tu translation elongation factor, mitochondrial): involved in, IBA

Shown not to apply (1):
- Gfm2 (GTP dependent ribosome recycling factor mitochondrial 2): involved in, ISO

Further genes annotated to more specific terms (3):
Mtres1, Mrpl58, Mtrfr
